# PRDM2 (PR/SET domain 2)

Organism: Homo sapiens
Source: ChEA3 tissue library, lung
Content: genes co-expressed with the factor in samples of this tissue

Co-expressed genes (300):
ITSN2, ATXN7, STIM2, SMARCA2, CCDC186, SPATA13, KAT6B, CCDC88C, CELF2, CNTRL, BICRAL, ANKRD12, ARAP2, TRANK1, TNRC6C, HIPK1, AKNA, KMT2E, PIK3R1, DOCK2, JMJD1C, NLRC5, BTN3A1, RBL2, CENPC,
ANKHD1, CLK1, MORC3, ATXN1, ROCK1, PARP8, RASA2, ATF7IP, LATS1, UBR2, CYTH1, DOCK8, ARHGEF6, ITGAL, KMT2C, IKZF1, TENT5C, NKTR, FNBP4, MGAT4A, AKAP13, DMTF1, CCND2, SPG11, MSL2,
EVL, INTS6L, LYST, HELZ, RIPK1, CLUHP3, INPP5D, SON, INPP4A, HECA, EPC1, EP300, RC3H1, TRAPPC10, SMCHD1, RSRP1, KDM7A, SETD2, ANKRD44, RNPC3, CHD2, UTRN, OFD1, RORA, TXNIP,
WNK1, SYNRG, FBXW7, GVINP1, LY75, ITGA4, BRAF, LPAR6, BTN3A3, CH17-472G23.4, NCOA2, SNRK, NPIPB5, PDE7A, ERCC5, SUSD6, NLRC3, XRN1, EPB41, CDC14A, RNF38, ZNF831, ERAP1, HCLS1, CEP85L,
ZMAT1, MYCBP2, HERC1, OGA, PARVG, BCL11B, INO80D, ARHGAP30, ZNF800, STK4, DENND1C, SSH2, CNOT6L, NFATC2, CBLB, SYNJ1, FAM13B, ZNF292, MARF1, EPS15, PTPRC, DOCK11, DDX6, KLF12, NCOA1,
DOCK10, ARHGAP45, RAPGEF6, N4BP2L2, PDE3B, MYSM1, SCAPER, EIF4E3, ARHGAP9, ARHGAP4, PHYKPL, MBNL1, CD48, ZEB2, EFCAB14, CFLAR, TMC8, LNPEP, BTAF1, CCNT2, CYLD, DOP1A, IL10RA, CARINH, FAM53B,
FCHSD2, AKAP9, ELMO1, SFMBT2, NCKAP1L, MAP3K2, SETX, ARHGEF1, IKZF5, IL7R, SCAF11, SETBP1, LDLRAD4, ST6GAL1, ZNF33A, STAT3, ZAP70, RNF19A, DYRK1A, TMF1, IKZF3, HIVEP2, RBM25, PNRC2, SP4,
PLCB2, CCDC69, BAZ2B, WDR91, TRIM22, PHF3, PIK3R5, TRAF3IP3, LCP2, TSPYL2, ARHGEF7, ARHGAP25, RASGRP1, BTG2, SENP6, PHC3, PTPN4, GCC2, MYLIP, FOXN3, HIVEP1, FMNL3, NBPF19, NPIPB4, ZC3H13,
WIPF1, SPEN, LEF1, TUT4, PREX1, AFF1, CLEC2D, RBM5, ETS1, ASH1L, EMB, GPRASP1, CERKL, PTPN22, DGLUCY, HIPK3, GAB3, TUT7, PHIP, SP100, ZNF407, CYTH4, PARP14, ATP8A1, GNG2,
AUTS2, PRDM1, MYO1F, AC013264.1, ZFP36, NR3C2, MSL3, RP11-274B21.1, ZCCHC2, NHSL2, ITPR1, PTK2B, ZNF236, HIVEP3, BLTP1, RUBCN, ELK4, RASAL3, RBM33, RP11-693N9.2, KAT2B, ATOSA, MAML2, ZBTB40, FLI1,
KDM4C, RIPK3, LRRFIP1, RP11-1094M14.8, CD84, PER1, APBB1IP, ITK, GBP5, AP000347.2, HEATR5B, NSD3, KLF6, ITPR2, SYNE1, DEF6, TET2, HERPUD2, MCOLN2, EZH1, SACM1L, DCAF5, USF3, STK17B, PTGER4,
ITPKB, IL16, VPS13D, MIER1, MAF, RNF166, TTC13, SIDT1, GPRIN3, MCTP2, RCOR3, USP4, TNRC6B, REL, SP140, FYN, RALGDS, CREBBP, RNF125, FAM120B, CD37, PCNX1, TNIK, ARID4B, TSC22D3
